impaired spacing of implantation sites
Mus musculus, Mouse Genome Informatics, Mammalian Phenotype annotations of single-gene genotypes

in organisms which give birth to multiple offspring in one litter, blastocysts fail to implant at intervals conducive to the formation of a normal enveloping membrane or decidua for each conceptus from the epithelial tissue of the endometrium lining of the uterus

Identifier: MP:0009352
Parent terms: is a abnormal embryo implantation

Genes whose perturbation gives this phenotype (2):
- Lpar3 (lysophosphatidic acid receptor 3): Lpar3<tm1Jch>/Lpar3<tm1Jch> PMID:15875025
- Axin1 (axin 1): Axin1<Fu-kb>/Axin1<Fu-kb>
